Organism: Homo sapiens
Source: Enrichr library DisGeNET
Set type: genes associated with a disease
Resource: https://www.disgenet.org

Genes (31):
- MC2R (melanocortin 2 receptor)
- PRKACB (protein kinase cAMP-activated catalytic subunit beta)
- GIP (gastric inhibitory polypeptide)
- NR3C1 (nuclear receptor subfamily 3 group C member 1)
- G6PC1 (glucose-6-phosphatase catalytic subunit 1)
- GIPR (gastric inhibitory polypeptide receptor)
- MEN1 (menin 1)
- AVPR1A (arginine vasopressin receptor 1A)
- HSD3B2 (hydroxy-delta-5-steroid dehydrogenase, 3 beta- and steroid delta-isomerase 2)
- CDH23 (cadherin related 23)
- CYP2B6 (cytochrome P450 family 2 subfamily B member 6)
- POMC (proopiomelanocortin)
- CYP11B1 (cytochrome P450 family 11 subfamily B member 1)
- PRKACA (protein kinase cAMP-activated catalytic subunit alpha)
- CYP11A1 (cytochrome P450 family 11 subfamily A member 1)
- USP8 (ubiquitin specific peptidase 8)
- CYP21A2 (cytochrome P450 family 21 subfamily A member 2)
- PDE8B (phosphodiesterase 8B)
- KCNJ5 (potassium inwardly rectifying channel subfamily J member 5)
- PDE11A (phosphodiesterase 11A)
- COASY (Coenzyme A synthase)
- CYP21A1P (cytochrome P450 family 21 subfamily A member 1, pseudogene)
- ARMC5 (armadillo repeat containing 5)
- NF1 (neurofibromin 1)
- STAR (steroidogenic acute regulatory protein)
- AIRE (autoimmune regulator)
- CYP17A1 (cytochrome P450 family 17 subfamily A member 1)
- PRKAR1A (protein kinase cAMP-dependent type I regulatory subunit alpha)
- KCNA3 (potassium voltage-gated channel subfamily A member 3)
- CYP11B2 (cytochrome P450 family 11 subfamily B member 2)
- SULT2A1 (sulfotransferase family 2A member 1)

Set: Adrenal hyperplasia
